RFX2 (regulatory factor X2)
Homo sapiens, ChIP-Atlas target genes

Method: ChIP-seq peaks within 1 kb of the transcription start site, averaged over public experiments; at most 1,000 genes are listed

Genes ranked by mean peak score (220):
KLHL18, KIF9, RGPD2, RGPD1, MTRNR2L8, HSP90B1, PIN1, PIH1D2, NKAPD1, DNAAF8, ANKS3, WHR1, DXO, EBNA1BP2, CFAP57, POLRMT, PRKAR1A, SDCBP2, MTRNR2L2, IFT70B, TXNDC17, KIAA0753, TMEM9, BBS1, THNSL1,
PTPN13, ITGB3BP, EFCAB7, HSPBP1, MICOS13, DNAAF11, HSD11B1L, PPP1R21, ZNF165, CTU1, OSCP1, THAP10, LRRC49, TRIP12, NDUFS3, KBTBD4, FBXO36, MEAK7, STK11IP, FBXO16, WDR13, CFAP298-TCP10L, CFAP298, PRKCSH, LOC112694756,
ODAD3, SMG7, SPATA2, PICK1, G3BP1, CRNKL1, CFAP61, CSTPP1, POLL, DPCD, DYNC2I1, BTBD3, WDR93, POLD3, PEX11A, BBS12, RSPH1, EFHC1, TMED8, SAMD15, TOR2A, PREPL, CAMKMT, RFX1, CDK20,
GTF3C4, DDX31, HMG20B, MAPRE3, RPL35A, DRC9, PPP1R11, CFAP69, DNAH7, SIPA1L1, ZSCAN5A, CCDC175, ARL6, RGL1, ARPC5, ZNF473, VRK3, TSPYL4, TSEN2, DSE, USP30, HSPA12A, ENO4, CACUL1, UVRAG,
SPATA17, SAXO2, PBX4, GPATCH2, EFL1, IFT81, WDR73, PDE4A, UBXN11, SETD4, HSPH1, ING2, MYG1, P2RX6, ANKRD42, MOCS3, FAM227A, DPM1, CBY1, TBC1D19, C16orf46, IFT38, IFT57, DNAAF3, TBCEL-TECTA,
TBCEL, SLF1, KIAA0825, DAD1, COG7, SLC27A1, ZNF324B, ZNF184, MZF1, FBXL14, LINS1, EFCAB6, C20orf96, ASB7, SNRPF, IRAK1BP1, FAM161B, COQ6, LENG1, NACAD, GPR107, FZR1, UBE2O, NME9, ACTR6,
AANAT, WFDC3, KMT5C, DNTTIP1, CFAP20, IFT70A, PES1, INO80B, CDK7, SHOC2, RSPH14, DNAJC16, BBIP1, IFT56, ALS2, RUFY1, FAM185A, MTRNR2L9, KCNH4, DCP1B, LRRC4B, PPP2R1A, ELMOD2, CEP162, TUBE1,
RBKS, FAM229B, BABAM2, WIPF2, CCDC30, EFCAB12, TTC23L, FKBPL, SPICE1, LETM2, CSNK1G1, AKAP11, QTRT2, MTRNR2L10, CCDC191, RBBP6, LOC390877, GTF2F1, ZSWIM1, NEK10, ZMAT2, STOML2, TMEM91, MTF1, B9D2,
ULK4, PEX5, FAM204A, ETFRF1, CHD4, DNAI7, WARS2, PSMC3IP, MYPOP, SIX3, SYS1, TOM1L2, DRC3, DNALI1, STK16, GLB1L, NME7, BLZF1, CALR3, C19orf44
